talin binding
Macaca mulatta, Gene Ontology annotations

Binding to a talin, a family of related cytoskeletal proteins that play a role in assembly of actin filaments and migration of various cell types.

Identifier: GO:1990147
Parent terms: is a cytoskeletal protein binding
Aspect: molecular function
Evidence codes: IEA electronic annotation

Genes annotated directly (1):
- CORO2B (coronin 2B): enables, IEA
